Set: negative regulation of protein acetylation
Species: Homo sapiens
Database: Harmonizome dataset GO Biological Process Annotations
Description: Any process that stops, prevents or reduces the frequency, rate or extent of protein acetylation. (Gene Ontology, GO_1901984)
Link: http://amigo.geneontology.org/amigo/term/GO:1901984
Set type: biological process
Association: gene-biological process associations from curated gene annotations
Measurement: association by literature curation

Genes (16):
- ATG5 (autophagy related 5)
- ATG7 (autophagy related 7)
- BRCA1 (BRCA1 DNA repair associated)
- CTBP1 (C-terminal binding protein 1)
- FOXP3 (forkhead box P3)
- KLF15 (KLF transcription factor 15)
- MECP2 (methyl-CpG binding protein 2)
- NOC2L (NOC2 like nucleolar associated transcriptional repressor)
- PARK7 (Parkinsonism associated deglycase)
- SET (SET nuclear proto-oncogene)
- SIN3A (SIN3 transcription regulator family member A)
- SIRT1 (sirtuin 1)
- SNCA (synuclein alpha)
- SPI1 (Spi-1 proto-oncogene)
- TAF7 (TATA-box binding protein associated factor 7)
- TWIST1 (twist family bHLH transcription factor 1)
